dna-templated transcription, initiation
Homo sapiens, Harmonizome dataset GO Biological Process Annotations 2015

Any process involved in the assembly of the RNA polymerase preinitiation complex (PIC) at the core promoter region of a DNA template, resulting in the subsequent synthesis of RNA from that promoter. The initiation phase includes PIC assembly and the formation of the first few bonds in the RNA chain, including abortive initiation, which occurs when the first few nucleotides are repeatedly synthesized and then released. The initiation phase ends just before and does not include promoter clearance, or release, which is the transition between the initiation and elongation phases of transcription. (Gene Ontology, GO_0006352)

Link: http://amigo.geneontology.org/amigo/term/GO:0006352
Set type: biological process

Genes (218):
AR, BRF1, BRF2, CAVIN1, CCN2, CCNC, CCNH, CCNT1, CCNT2, CDK7, CDK8, CDK9, CDKN2B, CRCP, CREBBP, E2F2, E2F3, E2F4, E2F5, ERCC2, ERCC3, ESR1, ESR2, ESRRA, ESRRB,
ESRRG, GTF2A1, GTF2A1L, GTF2A2, GTF2B, GTF2E1, GTF2E2, GTF2F1, GTF2F2, GTF2H1, GTF2H3, GTF2H4, GTF2I, GTF3C4, HDAC1, HNF4A, HNF4G, JUNB, KAT2B, MAML1, MAML2, MAML3, MAPK3, MAZ, MED1,
MED10, MED12, MED13, MED14, MED15, MED16, MED17, MED20, MED23, MED24, MED25, MED26, MED27, MED30, MED31, MED4, MED6, MED7, MED8, MEN1, MNAT1, MYC, NAT14, NCOA6, NCOR1,
NCOR2, NEDD4L, NOTCH1, NOTCH2, NOTCH3, NOTCH4, NPPA, NR0B1, NR0B2, NR1D1, NR1D2, NR1H2, NR1H3, NR1H4, NR1I2, NR1I3, NR2C1, NR2C2, NR2C2AP, NR2E1, NR2E3, NR2F1, NR2F6, NR3C1, NR3C2,
NR4A1, NR4A2, NR4A3, NR5A1, NR5A2, NR6A1, NRBF2, NRBP1, PARP1, PGR, POLR1A, POLR1B, POLR1C, POLR1D, POLR1E, POLR1F, POLR1G, POLR1H, POLR2A, POLR2B, POLR2C, POLR2D, POLR2E, POLR2F, POLR2G,
POLR2H, POLR2I, POLR2J, POLR2K, POLR2L, POLR3G, POLR3GL, POLR3H, POLRMT, PPARA, PPARD, PPARG, PPARGC1A, PPM1A, RARA, RARB, RARG, RBL1, RBPJ, RNF111, RORA, RORC, RPS27A, RRN3, RSF1,
RTF1, RUNX2, RXRA, RXRB, RXRG, SERPINE1, SKI, SKIL, SMAD2, SMAD3, SMAD4, SMAD7, SMARCA5, SMURF2, SNAPC5, SNW1, SP1, TAF1, TAF10, TAF11, TAF12, TAF13, TAF1A, TAF1B, TAF1C,
TAF1D, TAF1L, TAF2, TAF3, TAF4, TAF4B, TAF5, TAF6, TAF6L, TAF7, TAF9, TAF9B, TBP, TBPL1, TBPL2, TBX5, TCF4, TEAD1, TEAD2, TEAD3, TEAD4, TFAM, TFB2M, TFDP1, TFDP2,
TGIF1, THRA, THRAP3, THRB, TRIM28, TRIM33, TTF1, UBA52, UBB, UBC, UBE2D1, UBE2D3, UBTF, USP9X, VDR, WWTR1, YAP1, ZNF45
